# activin receptor complex

Organism: Xenopus tropicalis
Source: Gene Ontology annotations
Aspect: cellular component
Evidence codes: IBA biological aspect of ancestor

A protein complex that acts as an activin receptor. Heterodimeric activin receptors, comprising one Type I activin receptor and one Type II receptor polypeptide, and heterotrimeric receptors have been observed.

Genes annotated directly: part of, IBA (7):
- tgfbr2l (transforming growth factor, beta receptor 2 like)
- tgfbr1 (transforming growth factor beta receptor I)
- acvr2a (activin A receptor type 2A)
- tgfbr2 (transforming growth factor beta receptor 2)
- acvr2b (activin A receptor type 2B)
- acvr1b (activin A receptor type 1B)
- acvr1c (activin A receptor type 1C)

Identifier: GO:0048179
Parent terms: is a plasma membrane signaling receptor complex; is a serine/threonine protein kinase complex
